Organism: Caenorhabditis elegans
Source: WormEnrichr library GO Molecular Function GeneRIF
Set type: genes linked to the term through PubMed papers that mention both

Genes (31):
- unc-108 (Ras-related protein Rab-2)
- egl-15 (Myoblast growth factor receptor egl-15;receptor protein-tyrosine kinase)
- daf-16 (Forkhead box protein O)
- pfn-1 (Profilin-1)
- mtm-1 (Phosphatidylinositol-3,5-bisphosphate 3-phosphatase mtm-1)
- rab-10 (Ras-related protein Rab-10)
- mig-14 (Protein wntless homolog)
- rab-7 (Ras-related protein Rab-7a)
- cnt-1 (ANK_REP_REGION domain-containing protein;Arf-GAP with coiled-coil, ANK repeat and PH domain-containing protein 2;Truncated cnt-1)
- gon-2 (LSDAT_euk domain-containing protein;Transient receptor potential channel)
- unc-104 (Kinesin-like protein unc-104)
- gsnl-1 (Gelsolin-like protein 1)
- mtm-6 (Phosphatidylinositol-3,5-bisphosphate 3-phosphatase MTMR6;phosphatidylinositol-3,5-bisphosphate 3-phosphatase)
- ipla-1 (Intracellular phospholipase A1)
- sorf-2 (Suppressor of organelle fusion 2)
- rab-5 (small monomeric GTPase)
- soc-1 (Multisubstrate adapter protein soc-1)
- vps-34 (Phosphatidylinositol 3-kinase catalytic subunit type 3)
- nex-1 (Annexin)
- ced-1 (Cell death abnormality protein 1)
- lon-2 (LONg)
- gtl-1 (TRPM SLOG domain-containing protein)
- shc-1 (SHC-transforming protein homolog 1)
- mtm-3 (Phosphatidylinositol-3,5-bisphosphate 3-phosphatase MTMR3)
- zfp-1 (Zinc finger protein zfp-1)
- sorf-1 (Suppressor of organelle fusion 1)
- daf-2 (Insulin-like receptor subunit beta;Protein kinase domain-containing protein;receptor protein-tyrosine kinase)
- age-1 (Phosphatidylinositol 3-kinase age-1)
- rde-4 (DRBM domain-containing protein)
- tbc-2 (PH domain-containing protein)
- mtm-9 (Myotubularin-related protein 9)

Gene set: phosphatidylinositol binding (GO:0035091)
